# autosomal recessive limb-girdle muscular dystrophy type 2M

Organism: Homo sapiens
Source: GenCC gene-disease validity submissions

Genes (1):
- FKTN (fukutin): strong (autosomal recessive, Labcorp Genetics (formerly Invitae)) PMID:17044012 PMID:17878207; supportive (autosomal recessive, Orphanet) PMID:20301582; definitive (autosomal recessive, G2P) PMID:9690476 PMID:10545611

Identifier: MONDO:0012699
